Organism: Homo sapiens
Source: Human Phenotype Ontology gene annotations

Genes with this phenotype in their diseases (1):
- WNT10A (Wnt family member 10A): Schopf-Schulz-Passarge syndrome (OMIM:224750, 1/1)

Phenotype: Multiple eyelid margin cysts
Presence of many apocrine hidrocystoma (cysts) on the margins of the eyelids.
Identifier: HP:0034946
Synonyms: Multiple eyelid-margin apocrine hidrocystomas
Parent terms: is a Abnormal eyelid morphology
